Organism: Macaca mulatta
Source: Gene Ontology annotations
Aspect: biological process
Evidence codes: IEA electronic annotation

Genes annotated directly (2):
- CAMSAP3 (calmodulin regulated spectrin associated protein family member 3): involved in, IEA
- CLIP3 (CAP-Gly domain containing linker protein 3): involved in, IEA

Further genes annotated to more specific terms (7):
HSPB1, MECP2, DLG2, MAP1A, SPAG17, BLOC1S6, NETO1

GO term: protein transport along microtubule
The directed movement of a protein along a microtubule, mediated by motor proteins.
Identifier: GO:0098840
Parent terms: is a intracellular protein transport; is a transport along microtubule; is a microtubule-based protein transport
Child terms with annotated genes: axo-dendritic protein transport (6); intramanchette transport (1)
